ROR1-AS1 (ROR1 antisense RNA 1)
Homo sapiens, LncTarD

Positively regulated targets (1):
- STC2 (stanniocalcin 2): Cervical cancer, ceRNA(miR-670-3p), cell viability(+);cell proliferation(+);cell migration(+);cell invasion(+);cell autophagy(+);apoptosis process(-); PMID 33081599

Negatively regulated targets (3):
- MIR375 (microRNA 375): Colorectal cancer, sponge, cell metastasis(+);cell migration(+);cell invasion(+); Lung adenocarcinoma, sponge, cell metastasis(+);epithelial to mesenchymal transition(+);cell migration(+);cell invasion(+); PMID 31486489, 31983094
- MIR4686 (microRNA 4686): Malignant glioma, sponge, cancer progression(+); PMID 33204092
- MIR504 (microRNA 504): Urinary bladder cancer, sponge, cell growth(+);cell migration(+); PMID 31929567
